GW804482X
Homo sapiens, DSigDB

Evidence: kinase inhibitor profiling, GSK panel

Targets (1):
- PLK1 (polo like kinase 1): 7.84% of control activity at 1uM
